Organism: Homo sapiens
Source: Probes & Drugs

Targets (10):
- DRD1 (dopamine receptor D1): biochemical pActivity 4.79
- DRD3 (dopamine receptor D3): biochemical pActivity 5.59
- ESR1 (estrogen receptor 1): biochemical pActivity 4.73
- HTR1A (5-hydroxytryptamine receptor 1A): biochemical pActivity 4.95
- OPRM1 (opioid receptor mu 1): biochemical pActivity 4.69
- PGR (progesterone receptor): biochemical pActivity 5.37
- PTGS1 (prostaglandin-endoperoxide synthase 1): biochemical pActivity 5.22
- SLC6A2 (solute carrier family 6 member 2): biochemical pActivity 5.65
- SLC6A3 (solute carrier family 6 member 3): biochemical pActivity 5.22
- SLC6A4 (solute carrier family 6 member 4): biochemical pActivity 4.99

Compound: TAFENOQUINE
